BPTF (Homo sapiens): relations recorded in curated interaction databases

BPTF interacts with ADARB1 (BioGRID) [PMID 32433965]; AKAP8 (DIP) [PMID 23995757]; APEX1 (BioGRID) [PMID 34079125]; ARID4B (BioGRID) [PMID 24981860]; ASH2L (DIP) [PMID 23995757]; AURKAIP1 (IntAct/BioGRID) [PMID 29568061]; BAG2 (BioGRID) [PMID 33961781]; BCL11A (BioGRID) [PMID 24981860]; BCL11B (BioGRID) [PMID 24981860]; BRCA1 (BioGRID) [PMID 26831064]; BRD2 (BioGRID) [PMID 31753913]; BRD3 (BioGRID) [PMID 30554943]; BRD4 (BioGRID) [PMID 32416067]; BRMS1L (BioGRID) [PMID 24981860]; BUB1 (IntAct/BioGRID) [PMID 26186194, 28514442]; C17orf49 (DIP/BioGRID) [PMID 20850016, 23508102, 23995757, 24981860, 25456412, 26496610 and 1 more]; C3orf49 (BioGRID) [PMID 33961781]; CALU (BioGRID) [PMID 35831314]; CBX6 (IntAct/BioGRID) [PMID 21282530]; CDK2AP1 (BioGRID) [PMID 24981860]; CENPA (BioGRID) [PMID 34079125]; CHAF1A (BioGRID) [PMID 24981860]; CHAF1B (BioGRID) [PMID 24981860]; CHD3 (BioGRID) [PMID 24981860]; CHD4 (BioGRID) [PMID 24981860].
BPTF interacts with CHD5 (BioGRID) [PMID 24981860]; CIT (BioGRID) [PMID 31586073]; CUL7 (BioGRID) [PMID 24711643]; CXXC1 (DIP) [PMID 23995757]; DCAF13 (BioGRID) [PMID 29499938]; DEK (BioGRID) [PMID 26344197]; DLST (IntAct/BioGRID) [PMID 29128334]; DPY30 (IntAct/DIP/BioGRID) [PMID 23995757, 24981860, 25456412]; EED (BioGRID) [PMID 24457600, 24981860]; EGFR (BioGRID) [PMID 28065597]; ELF1 (IntAct/BioGRID) [PMID 35140242]; ELF2 (IntAct/BioGRID) [PMID 35140242]; ELF4 (IntAct/BioGRID) [PMID 35140242]; EN1 (IntAct) [PMID 14609955]; EN2 (IntAct) [PMID 14609955]; EPB41L2 (BioGRID) [PMID 35831314]; ESR2 (BioGRID) [PMID 29509190]; ETS1 (IntAct/BioGRID) [PMID 35140242]; EZH2 (BioGRID) [PMID 24981860, 27634302]; FIP1L1 (BioGRID) [PMID 35831314]; FOXK2 (IntAct/BioGRID) [PMID 25609649]; GATA4 (BioGRID) [PMID 35182466]; GATAD1 (BioGRID) [PMID 24981860]; GATAD2A (BioGRID) [PMID 24981860]; GATAD2B (BioGRID) [PMID 24981860].
BPTF interacts with H2AX (BioGRID) [PMID 28242625]; H2AZ1 (BioGRID) [PMID 28242625, 35271311]; H2BC10 (BioGRID) [PMID 34079125]; H2BC21 (BioGRID) [PMID 35271311]; H2BC4 (BioGRID) [PMID 34079125]; H2BC6 (BioGRID) [PMID 34079125]; H2BC7 (BioGRID) [PMID 34079125]; H2BC8 (BioGRID) [PMID 34079125]; H2BC9 (IntAct/BioGRID) [PMID 30021884]; H3-3A (IntAct/BioGRID/HPRD) [PMID 16728976, 16728978, 20953165, 21596426, 36089195]; H3-3B (IntAct/BioGRID/HPRD) [PMID 16728976, 16728978, 20953165, 21596426, 36089195]; H3-4 (BioGRID) [PMID 20850016, 20953165]; H3C1 (IntAct/BioGRID) [PMID 16728976, 29568061, 34079125, 36089195]; H3C10 (IntAct/BioGRID) [PMID 16728976, 29568061, 34079125, 36089195]; H3C11 (IntAct/BioGRID) [PMID 16728976, 29568061, 34079125, 36089195]; H3C12 (IntAct/BioGRID) [PMID 16728976, 29568061, 34079125, 36089195]; H3C13 (IntAct) [PMID 21596426]; H3C14 (IntAct) [PMID 21596426]; H3C15 (IntAct) [PMID 21596426]; H3C2 (IntAct/BioGRID) [PMID 16728976, 29568061, 34079125, 36089195]; H3C3 (IntAct/BioGRID) [PMID 16728976, 29568061, 34079125, 36089195]; H3C4 (IntAct/BioGRID) [PMID 16728976, 29568061, 34079125, 36089195]; H3C6 (IntAct/BioGRID) [PMID 16728976, 29568061, 34079125, 36089195]; H3C7 (IntAct/BioGRID) [PMID 16728976, 29568061, 34079125, 36089195]; H3C8 (IntAct/BioGRID) [PMID 16728976, 29568061, 34079125, 36089195].
BPTF interacts with H4C1 (IntAct/BioGRID) [PMID 21596426, 30804502]; H4C11 (IntAct/BioGRID) [PMID 21596426, 30804502]; H4C12 (IntAct/BioGRID) [PMID 21596426, 30804502]; H4C13 (IntAct/BioGRID) [PMID 21596426, 30804502]; H4C14 (IntAct/BioGRID) [PMID 21596426, 30804502]; H4C15 (IntAct/BioGRID) [PMID 21596426, 30804502]; H4C16 (IntAct/BioGRID) [PMID 21596426, 30804502]; H4C2 (IntAct/BioGRID) [PMID 21596426, 30804502]; H4C3 (IntAct/BioGRID) [PMID 21596426, 30804502]; H4C4 (IntAct/BioGRID) [PMID 21596426, 30804502]; H4C5 (IntAct/BioGRID) [PMID 21596426, 30804502]; H4C6 (IntAct/BioGRID) [PMID 21596426, 30804502]; H4C8 (IntAct/BioGRID) [PMID 21596426, 30804502]; H4C9 (IntAct/BioGRID) [PMID 21596426, 30804502]; HAT1 (BioGRID) [PMID 24981860]; HCFC1 (DIP) [PMID 23995757]; HDAC1 (BioGRID) [PMID 24981860]; HDAC2 (BioGRID) [PMID 24981860]; HJURP (BioGRID) [PMID 24981860]; HMGXB4 (DIP/BioGRID) [PMID 22939629, 23995757, 24981860, 35831314]; HNF1B (IntAct/BioGRID) [PMID 35140242]; HNF4A (IntAct/BioGRID) [PMID 35140242]; HNRNPL (BioGRID) [PMID 28611215]; HSPB7 (IntAct/BioGRID) [PMID 28514442, 33961781]; HUWE1 (BioGRID) [PMID 35831314].
BPTF interacts with IFI27L1 (BioGRID) [PMID 33961781]; IL1A (BioGRID) [PMID 33961781]; KEAP1 (BioGRID/HPRD) [PMID 15379550]; KIF21A (BioGRID) [PMID 35831314]; KLF8 (IntAct/BioGRID) [PMID 35140242]; KMT2B (DIP) [PMID 23995757]; KPNA1 (BioGRID) [PMID 33961781]; KPNA3 (BioGRID) [PMID 35831314]; KRT78 (BioGRID) [PMID 33961781]; LIN37 (BioGRID) [PMID 24981860]; LIN52 (BioGRID) [PMID 24981860]; LIN9 (BioGRID) [PMID 24981860]; LLGL2 (IntAct/BioGRID) [PMID 26496610]; MACROH2A1 (BioGRID) [PMID 28242625]; MAD2L1 (BioGRID) [PMID 33961781]; MAGEA3 (BioGRID) [PMID 33961781]; MAZ (BioGRID/HPRD) [PMID 10727212, 15379550]; MBD2 (BioGRID) [PMID 24981860]; MBD3 (BioGRID) [PMID 24981860]; MRPL22 (BioGRID) [PMID 24981860]; MTA1 (BioGRID) [PMID 24981860]; MTA2 (DIP/BioGRID) [PMID 23995757, 24981860]; MTA3 (BioGRID) [PMID 24981860]; MTF2 (BioGRID) [PMID 24981860]; MYBL2 (BioGRID) [PMID 24981860].
BPTF interacts with MYC (IntAct/BioGRID) [PMID 21150319, 36424410]; MYOD1 (IntAct/BioGRID) [PMID 35140242]; NCAPH2 (IntAct/BioGRID) [PMID 28514442]; NCOR1 (BioGRID) [PMID 22939629]; NFE2L2 (BioGRID) [PMID 15379550]; NFIX (IntAct/BioGRID) [PMID 35140242]; NHLH1 (IntAct/BioGRID) [PMID 35140242]; NSD3 (BioGRID) [PMID 26626481]; NUDCD1 (IntAct) [PMID 29021621]; NUP43 (BioGRID) [PMID 37689310]; NUP62CL (BioGRID) [PMID 33961781]; PARP1 (BioGRID) [PMID 35271311]; PAX6 (IntAct/BioGRID) [PMID 35140242]; PGR (BioGRID) [PMID 21447625]; PHF1 (BioGRID) [PMID 24981860]; PHF12 (BioGRID) [PMID 24981860]; PLEKHA4 (BioGRID) [PMID 31091453]; POLR1G (BioGRID) [PMID 34079125]; POU5F1 (BioGRID) [PMID 26687479]; PPP1R12A (BioGRID) [PMID 35831314]; PRPF8 (BioGRID) [PMID 35831314]; PWWP2A (BioGRID) [PMID 24981860]; RAD18 (BioGRID) [PMID 31076518]; RALY (BioGRID) [PMID 35831314]; RBBP4 (IntAct/DIP/BioGRID) [PMID 14609955, 23995757, 24981860, 27705803, 33961781, 35271311 and 2 more].
BPTF interacts with RBBP5 (DIP) [PMID 23995757]; RBBP7 (IntAct/BioGRID) [PMID 14609955, 24981860, 26186194, 28514442, 33961781, 35831314]; RFXANK (IntAct/BioGRID) [PMID 28514442, 33961781]; RPS19 (BioGRID) [PMID 35831314]; RPS4X (IntAct/BioGRID) [PMID 30021884]; SAP130 (BioGRID) [PMID 24981860]; SAP30 (BioGRID) [PMID 24981860]; SATB2 (DIP) [PMID 23995757]; SHPRH (BioGRID) [PMID 24981860]; SIN3A (BioGRID) [PMID 24981860]; SIN3B (BioGRID) [PMID 24981860]; SIRT7 (BioGRID) [PMID 22586326]; SLFN11 (BioGRID) [PMID 33536335]; SMAD2 (BioGRID) [PMID 18974875]; SMAD3 (BioGRID) [PMID 18974875]; SMARCA1 (IntAct/DIP/BioGRID) [PMID 14609955, 15640247, 23995757, 24981860, 35271311]; SMARCA4 (BioGRID) [PMID 35831314]; SMARCA5 (IntAct/DIP/BioGRID) [PMID 22729083, 23995757, 24981860, 35271311, 35831314]; SMARCD2 (BioGRID) [PMID 22939629]; SMC1A (IntAct/BioGRID) [PMID 26496610]; SNRNP200 (BioGRID) [PMID 26344197]; SOX2 (BioGRID) [PMID 28794006]; SQSTM1 (IntAct/BioGRID) [PMID 21900206]; SRSF4 (BioGRID) [PMID 35831314]; SRSF6 (BioGRID) [PMID 35831314].
BPTF interacts with SUDS3 (BioGRID) [PMID 24981860]; SUMO2 (BioGRID) [PMID 32786267]; SUZ12 (BioGRID) [PMID 24981860, 27634302]; TAX1BP1 (BioGRID) [PMID 33545068]; TBX5 (BioGRID) [PMID 35182466]; TEAD1 (IntAct/BioGRID) [PMID 35140242]; TERF2IP (BioGRID) [PMID 34079125]; TFAP4 (BioGRID) [PMID 26344197]; TIMM13 (IntAct/BioGRID) [PMID 26496610]; TIPARP (BioGRID) [PMID 35439318]; TP53 (BioGRID) [PMID 32807901]; TPR (BioGRID) [PMID 35831314]; TPX2 (BioGRID) [PMID 33961781]; TRIM33 (BioGRID) [PMID 36261009]; TRIM67 (BioGRID) [PMID 36215168]; TUBB3 (BioGRID) [PMID 35831314]; USF1 (BioGRID) [PMID 17846119, 21653943]; USP9X (BioGRID) [PMID 35831314]; VIRMA (BioGRID) [PMID 26344197, 29507755]; WDR5 (DIP) [PMID 23995757]; WDR70 (BioGRID) [PMID 35831314]; XRCC6 (BioGRID) [PMID 30585729]; YY1 (IntAct/BioGRID) [PMID 35140242]; ZNF219 (BioGRID) [PMID 24981860]; ZNF296 (BioGRID) [PMID 24981860].
BPTF interacts with ZNF462 (DIP) [PMID 23995757]; ZNF512B (BioGRID) [PMID 24981860]; ZNF784 (BioGRID) [PMID 33961781]; ZRANB1 (BioGRID) [PMID 35944360].
BPTF is in a complex with RBBP4 (IntAct/CORUM) [PMID 14609955, 14681455, 15640247]; RBBP7 (IntAct/CORUM) [PMID 14609955, 14681455, 15640247]; SMARCA1 (IntAct/CORUM) [PMID 14609955, 14681455, 15640247].